Organism: Homo sapiens
Source: ChEA3 tissue library, skin
Content: genes co-expressed with the factor in samples of this tissue

Co-expressed genes (299):
CDH22, LGR5, TSHR, PTCH1, NTRK3, KIF12, PCDHGB1, JCHAINP1, STAC2, KALRN, EDAR, BACH2, SOSTDC1, FOXI3, LHX2, FAT3, GRM1, AC073135.4, UCP2, PCARE, HUNK, ADAMTS3, ABCC12, FAM197Y8, RP11-98H4.4,
CHCHD7, GLP1R, CREB5, RP11-114N19.5, NMNAT1P1, SLCO2A1, BNIP3P32, LRIG3, ALOX12P2, MTRNR2L2, FRG2FP, RNF152, RP4-668E10.2, TRIM67, AC093084.1, FAM197Y7, RNF183, ADAMTS17, VN1R21P, RPL7P40, RP11-157F24.1, GFRA3, RP11-638D14.1, SETBP1, GLI2,
FBN3, MED28P6, ABI3BP, TGM3, AC009060.1, GLI1, FAM166AP3, RP3-359N14.1, PRKX, NMNAT2, RP11-424E7.6, RP3-453I5.2, PELI2, SOBP, ABCB11, SIGLEC20P, FAM167A, WFIKKN2, YTHDF1P1, OR7E89P, EIF4EBP2P3, CARS1P2, SLC2A3P1, BNC2, STIM2,
GATAD2B, TUBB1P2, AC005105.2, TFAP2B, TSPAN18, UBQLN3, RAB11FIP1P1, WNK1, ZNF676, AC012501.3, RPL5P14, PCDHB12, PLEKHG4B, RP11-287J9.1, SPDYE2, FOXO6, CLDN19, PLEKHA7, CTD-2218K11.3, RP11-98H4.1, IL31RA, GPR161, MRTFB, IL17RE, SHROOM2,
LGALS8, RBP1, LINC01347, ADGRB1, BUD31P1, HIGD1AP6, SMOC2, ZMIZ1, MTRNR2L10, SLCO1A2, CLASP1, TUBB8P11, H3P6, PTPRT, OR7E115P, RP11-274B21.1, PCDHB5, SLC7A8, KCNE1, RP11-330M2.4, OR2V2, LGR6, RPL17P3, NPNT, OR52B6,
MTRNR2L6, SFRP5, HLF, LOC102723475, ZNF646P1, PFN1P1, PCDHGB3, TNRC6C, GRIK3, NPVF, OR7E110P, SLITRK2, CRIPAK, VWA2, WBP1LP1, RP11-307E17.11, TPO, RGMA, USP17L9P, USP17L20, FKBP1AP2, RPS4XP11, CBLL2, RP11-555K2.1, PCDHGA5,
TDRD12, SOX13, RPS3AP42, NFIB, AMTN, GJB6, MTRNR2L1, TDRD5, RPL18AP2, SIK3, SH3BP5, RPS3P2, WNT7B, HIVEP3, PYY3, SERBP1P2, DPPA5P1, GPRASP3P1, OR6W1P, PCDH11X, MTSS1, CSRNP3, GLI3, C10orf71, TENM2,
GTF2IP12, AIG1P1, ZNF154, NFAM1, GNRHR2, PRKN, RP11-452N17.1, PLAG1, AC004813.1, NPHS2, UBE2QL1, TRABD2B, AFF2, RP11-72K17.2, FAM166AP10, LRRC37A2, AC073135.3, PSMC1P9, FGFR2, AC006499.2, C2CD3, GOLGA6L5P, ENPP6, PHEX, RP1-283E3.4,
PCDHGB2, RP11-572H4.1, SOX9, KIAA1217, RPL7P15, MTRNR2L8, THSD7B, RP11-184J23.2, TMEM179, SRGAP3, EMP2, GTF2IRD1, RP11-680E19.2, CCDC3, COL27A1, HHIP, PLB1, LA16C-431H6.6, HEYL, PYDC2, RP11-476J6.1, PPP1R13B, RP11-384D10.1, BOC, DAAM1,
PCDHB13, BPTF, RP11-57B24.2, DRD1, EDN2, SPATA31E1, FAM157A, FAM197Y4, KRT15, EGR3, PSD3, CRYBB2P1, RBP2, MLLT10, CTD-3006G17.2, DMD, SLC1A6, PCBP3, IRF2BP2, ZNF8, ADGRL3, VTA1P1, AC026248.1, GABBR1, PEAK1,
PCDHB16, SLC5A9, FXYD6, OLA1P3, SCN4B, RP11-754I20.1, FAM197Y3, FMO2, MPPED1, PHF21A, NCOA6, PLXDC1, PCDHB9, DPPA2P3, KNOP1P5, TACR1, TUBB8B, ZFC3H1, KIAA0040, DCAKD, SH3GL3, SPEN, MAGI1, EEF1A1P19, YBX1P1,
RP11-155N3.4, CCKBR, FBXL20, DNAJB8, KLF2P1, ZNF532, RBM20, FAM231C, RP11-153M7.3, FOXO3, ARHGEF9, AC011242.5, GTF2IP20, KRT42P, CABP1, POGZ, AC080125.1, OTX1, ITGB1P1, SPON2, UTS2B, TSPY3, SLC9A3P2, CTD-2339M3.1

Transcription factor: LMX1B (LIM homeobox transcription factor 1 beta)
